Phenotype: resistance to chemicals: decreased (actinomycin D) (part 3 of 3)
Species: Saccharomyces cerevisiae S288C
Database: Saccharomyces Genome Database phenotype annotations
Parent terms: is a resistance to chemicals: decreased

Genes whose perturbation gives this phenotype, continued:
- SNF3: null, homozygous diploid, competitive growth PMID:16738548
- SNF7: null, homozygous diploid, competitive growth PMID:16738548; null, heterozygous diploid, systematic mutation set PMID:24360837
- SNF8: null, homozygous diploid, systematic mutation set PMID:24360837
- SNG1 (Sng1p): null, heterozygous diploid, systematic mutation set PMID:14718172
- SNU114: null, heterozygous diploid, systematic mutation set PMID:14718172
- SNU66: null, heterozygous diploid, systematic mutation set PMID:14718172
- SNX3: null, heterozygous diploid, systematic mutation set PMID:14718172
- SPC110: null, heterozygous diploid, systematic mutation set PMID:14718172
- SPC97: null, heterozygous diploid, systematic mutation set PMID:14718172
- SPF1: null, heterozygous diploid, systematic mutation set PMID:14718172
- SPH1: null, heterozygous diploid, systematic mutation set PMID:14718172
- SPO12: null, heterozygous diploid, systematic mutation set PMID:14718172
- SPO22: null, heterozygous diploid, systematic mutation set PMID:14718172
- SPO75: null, heterozygous diploid, systematic mutation set PMID:14718172
- SPT14: null, heterozygous diploid, systematic mutation set PMID:14718172
- SPT21: null, heterozygous diploid, systematic mutation set PMID:14718172
- SRB5 (Srb5p): null, heterozygous diploid, systematic mutation set PMID:14718172
- SRN2: null, homozygous diploid, systematic mutation set PMID:24360837
- SRP101: null, heterozygous diploid, systematic mutation set PMID:14718172
- SRP102 (Signal recognition particle receptor subunit beta): null, heterozygous diploid, systematic mutation set PMID:14718172
- SSA2: null, homozygous diploid, competitive growth PMID:16738548
- SSH4: null, heterozygous diploid, systematic mutation set PMID:14718172
- SSK1: null, homozygous diploid, competitive growth PMID:16738548
- SSL2: null, heterozygous diploid, systematic mutation set PMID:24360837
- SSO2: null, heterozygous diploid, systematic mutation set PMID:14718172
- SSP120: null, heterozygous diploid, systematic mutation set PMID:14718172
- SSP2: null, heterozygous diploid, systematic mutation set PMID:14718172
- SSQ1: null, heterozygous diploid, systematic mutation set PMID:14718172
- STB3: null, heterozygous diploid, systematic mutation set PMID:14718172
- STE2: null, heterozygous diploid, systematic mutation set PMID:14718172
- STE20: null, heterozygous diploid, systematic mutation set PMID:14718172
- STE3: null, heterozygous diploid, systematic mutation set PMID:14718172
- STI1: null, heterozygous diploid, systematic mutation set PMID:14718172; null, homozygous diploid, competitive growth PMID:16738548
- STL1: null, heterozygous diploid, systematic mutation set PMID:14718172
- STP22: null, homozygous diploid, systematic mutation set PMID:24360837
- STP3: null, heterozygous diploid, systematic mutation set PMID:14718172
- STP4: null, homozygous diploid, competitive growth PMID:16738548
- SUB1: null, homozygous diploid, competitive growth PMID:16738548
- SUM1: null, heterozygous diploid, systematic mutation set PMID:14718172; null, homozygous diploid, competitive growth PMID:16738548
- SWA2: null, homozygous diploid, systematic mutation set PMID:24360837
- SWD1: null, homozygous diploid, competitive growth PMID:16738548
- SWD3: null, heterozygous diploid, systematic mutation set PMID:14718172; null, homozygous diploid, competitive growth PMID:16738548
- SWE1: null, heterozygous diploid, systematic mutation set PMID:14718172
- SWH1: null, homozygous diploid, competitive growth PMID:16738548
- SWI4 (SBF complex DNA-binding subunit SWI4): null, homozygous diploid, competitive growth PMID:16738548
- SWI5: null, heterozygous diploid, systematic mutation set PMID:14718172
- SWI6: null, heterozygous diploid, systematic mutation set PMID:14718172
- SWR1: null, heterozygous diploid, systematic mutation set PMID:14718172
- SWT1: null, heterozygous diploid, systematic mutation set PMID:14718172
- SYC1: null, heterozygous diploid, systematic mutation set PMID:14718172
- SYF1: null, heterozygous diploid, systematic mutation set PMID:14718172
- SYF2: null, heterozygous diploid, systematic mutation set PMID:14718172
- SYS1: null, homozygous diploid, competitive growth PMID:16738548; null, homozygous diploid, systematic mutation set PMID:24360837
- TAN1: null, heterozygous diploid, systematic mutation set PMID:14718172
- TEF2 (translation elongation factor EF-1 alpha): null, heterozygous diploid, systematic mutation set PMID:24360837
- TEF4: null, heterozygous diploid, systematic mutation set PMID:14718172
- TEL2: null, heterozygous diploid, systematic mutation set PMID:14718172
- TFC4: null, heterozygous diploid, systematic mutation set PMID:14718172
- TGL5: null, heterozygous diploid, systematic mutation set PMID:14718172
- THI2: null, heterozygous diploid, systematic mutation set PMID:14718172
- THI21: null, heterozygous diploid, systematic mutation set PMID:14718172
- THI4: null, heterozygous diploid, systematic mutation set PMID:14718172
- THR1: null, homozygous diploid, competitive growth PMID:16738548
- THR4: null, homozygous diploid, competitive growth PMID:16738548
- THS1 (threonine--tRNA ligase THS1): null, heterozygous diploid, systematic mutation set PMID:14718172
- TIF3: null, heterozygous diploid, systematic mutation set PMID:14718172
- TIF4632: null, heterozygous diploid, systematic mutation set PMID:14718172
- TIM18: null, heterozygous diploid, systematic mutation set PMID:14718172; null, homozygous diploid, competitive growth PMID:16738548
- TIM44 (protein translocase subunit TIM44): null, heterozygous diploid, systematic mutation set PMID:14718172
- TIM50: null, heterozygous diploid, systematic mutation set PMID:14718172
- TIR3 (Tir3p): null, heterozygous diploid, systematic mutation set PMID:14718172
- TOP1: null, homozygous diploid, competitive growth PMID:16738548; null, homozygous diploid, systematic mutation set PMID:24360837
- TPO3: null, heterozygous diploid, systematic mutation set PMID:14718172
- TPO5: null, heterozygous diploid, systematic mutation set PMID:14718172
- TPP1: null, heterozygous diploid, systematic mutation set PMID:14718172
- TRE2: null, heterozygous diploid, systematic mutation set PMID:14718172
- TRM10: null, homozygous diploid, competitive growth PMID:16738548
- TRM12: null, heterozygous diploid, systematic mutation set PMID:14718172
- TRR1: null, heterozygous diploid, systematic mutation set PMID:14718172
- TRS33: null, heterozygous diploid, systematic mutation set PMID:14718172
- TRS65: null, homozygous diploid, competitive growth PMID:16738548
- TUB4: null, heterozygous diploid, systematic mutation set PMID:14718172
- TYS1: null, heterozygous diploid, systematic mutation set PMID:14718172
- TYW1: null, heterozygous diploid, systematic mutation set PMID:14718172
- UAF30: null, homozygous diploid, systematic mutation set PMID:24360837
- UBC11: null, heterozygous diploid, systematic mutation set PMID:14718172
- UBP13: null, heterozygous diploid, systematic mutation set PMID:14718172; null, homozygous diploid, competitive growth PMID:16738548
- UBP15: null, heterozygous diploid, systematic mutation set PMID:14718172
- UBP3 (mRNA-binding ubiquitin-specific protease UBP3): null, homozygous diploid, competitive growth PMID:16738548
- UBP8: null, heterozygous diploid, systematic mutation set PMID:14718172
- UBR2: null, heterozygous diploid, systematic mutation set PMID:14718172
- UFD4: null, heterozygous diploid, systematic mutation set PMID:14718172
- UGA1: null, heterozygous diploid, systematic mutation set PMID:14718172
- ULA1 (Ula1p): null, heterozygous diploid, systematic mutation set PMID:14718172
- UPA1: null, heterozygous diploid, systematic mutation set PMID:14718172
- UPS1: null, heterozygous diploid, systematic mutation set PMID:14718172
- URA6 (bifunctional uridylate/adenylate kinase): null, heterozygous diploid, systematic mutation set PMID:14718172
- URN1: null, heterozygous diploid, systematic mutation set PMID:14718172
- USA1: null, heterozygous diploid, systematic mutation set PMID:14718172
- UTP30: null, heterozygous diploid, systematic mutation set PMID:14718172
- UTR1: null, homozygous diploid, competitive growth PMID:16738548
- VAC17: null, heterozygous diploid, systematic mutation set PMID:14718172
- VAM10: null, homozygous diploid, competitive growth PMID:16738548; null, homozygous diploid, systematic mutation set PMID:24360837
- VAM3: null, homozygous diploid, competitive growth PMID:16738548
- VAM6: null, homozygous diploid, competitive growth PMID:16738548; null, homozygous diploid, systematic mutation set PMID:24360837
- VAM7: null, homozygous diploid, competitive growth PMID:16738548; null, homozygous diploid, systematic mutation set PMID:24360837
- VHC1: null, heterozygous diploid, systematic mutation set PMID:14718172
- VHT1: null, heterozygous diploid, systematic mutation set PMID:14718172
- VID30: null, heterozygous diploid, systematic mutation set PMID:14718172
- VIK1: null, heterozygous diploid, systematic mutation set PMID:14718172
- VMA16: null, homozygous diploid, systematic mutation set PMID:24360837
- VMA21: null, heterozygous diploid, systematic mutation set PMID:14718172; null, heterozygous diploid, systematic mutation set PMID:24360837; null, homozygous diploid, systematic mutation set PMID:24360837
- VMA22: null, heterozygous diploid, systematic mutation set PMID:14718172
- VMA3: null, heterozygous diploid, systematic mutation set PMID:14718172
- VMA7: null, heterozygous diploid, systematic mutation set PMID:14718172; null, heterozygous diploid, systematic mutation set PMID:24360837
- VMA8 (H(+)-transporting V1 sector ATPase subunit D): null, heterozygous diploid, systematic mutation set PMID:14718172
- VOA1: null, homozygous diploid, competitive growth PMID:16738548; null, heterozygous diploid, systematic mutation set PMID:24360837; null, homozygous diploid, systematic mutation set PMID:24360837
- VPH1: null, heterozygous diploid, systematic mutation set PMID:24360837; null, homozygous diploid, systematic mutation set PMID:24360837
- VPH2: null, heterozygous diploid, systematic mutation set PMID:14718172
- VPS13: null, heterozygous diploid, systematic mutation set PMID:14718172
- VPS17: null, homozygous diploid, competitive growth PMID:16738548; null, homozygous diploid, systematic mutation set PMID:24360837
- VPS21: null, homozygous diploid, competitive growth PMID:16738548; null, homozygous diploid, systematic mutation set PMID:24360837
- VPS24 (ESCRT-III subunit protein VPS24): null, homozygous diploid, competitive growth PMID:16738548; null, homozygous diploid, systematic mutation set PMID:24360837
- VPS27: null, homozygous diploid, competitive growth PMID:16738548; null, homozygous diploid, systematic mutation set PMID:24360837
- VPS28: null, homozygous diploid, systematic mutation set PMID:24360837
- VPS29: null, homozygous diploid, competitive growth PMID:16738548; null, homozygous diploid, systematic mutation set PMID:24360837
- VPS3: null, homozygous diploid, systematic mutation set PMID:24360837
- VPS35: null, homozygous diploid, competitive growth PMID:16738548; null, homozygous diploid, systematic mutation set PMID:24360837
- VPS36: null, heterozygous diploid, systematic mutation set PMID:14718172; null, homozygous diploid, systematic mutation set PMID:24360837
- VPS38: null, heterozygous diploid, systematic mutation set PMID:14718172; null, homozygous diploid, systematic mutation set PMID:24360837
- VPS4: null, homozygous diploid, systematic mutation set PMID:24360837
- VPS41: null, homozygous diploid, competitive growth PMID:16738548; null, homozygous diploid, systematic mutation set PMID:24360837
- VPS5: null, heterozygous diploid, systematic mutation set PMID:14718172; null, homozygous diploid, competitive growth PMID:16738548; null, homozygous diploid, systematic mutation set PMID:24360837
- VPS501: null, heterozygous diploid, systematic mutation set PMID:14718172; null, heterozygous diploid, systematic mutation set PMID:24360837
- VPS51: null, heterozygous diploid, systematic mutation set PMID:14718172
- VPS52: null, homozygous diploid, competitive growth PMID:16738548
- VPS63: null, homozygous diploid, competitive growth PMID:16738548
- VPS65: null, heterozygous diploid, systematic mutation set PMID:14718172
- VPS68 (Vps68p): null, homozygous diploid, competitive growth PMID:16738548
- VPS74: null, homozygous diploid, competitive growth PMID:16738548; null, homozygous diploid, systematic mutation set PMID:24360837
- VPS8: null, homozygous diploid, competitive growth PMID:16738548; null, homozygous diploid, systematic mutation set PMID:24360837
- VPS9 (guanine nucleotide exchange factor VPS9): null, homozygous diploid, competitive growth PMID:16738548; null, homozygous diploid, systematic mutation set PMID:24360837
- VSB1: null, heterozygous diploid, systematic mutation set PMID:14718172
- VTC1: null, heterozygous diploid, systematic mutation set PMID:14718172
- VTC3 (vacuolar transporter chaperone): null, heterozygous diploid, systematic mutation set PMID:14718172
- VTI1: null, heterozygous diploid, systematic mutation set PMID:14718172
- WTM1: null, heterozygous diploid, systematic mutation set PMID:14718172
- WTM2: null, heterozygous diploid, systematic mutation set PMID:14718172
- XDJ1: null, heterozygous diploid, systematic mutation set PMID:14718172; null, heterozygous diploid, systematic mutation set PMID:24360837
- YAL037W: null, heterozygous diploid, systematic mutation set PMID:14718172
- YAL045C: null, heterozygous diploid, systematic mutation set PMID:14718172
- YAL056C-A: null, homozygous diploid, competitive growth PMID:16738548
- YAP3: null, heterozygous diploid, systematic mutation set PMID:14718172
- YAP5: null, heterozygous diploid, systematic mutation set PMID:14718172
- YAP6 (Yap6p): null, heterozygous diploid, systematic mutation set PMID:14718172
- YBL053W: null, heterozygous diploid, systematic mutation set PMID:14718172
- YBL062W: null, heterozygous diploid, systematic mutation set PMID:14718172
- YBL065W: null, heterozygous diploid, systematic mutation set PMID:14718172; null, heterozygous diploid, systematic mutation set PMID:24360837
- YBL070C: null, heterozygous diploid, systematic mutation set PMID:14718172
- YBL083C: null, homozygous diploid, competitive growth PMID:16738548
- YBL094C: null, heterozygous diploid, systematic mutation set PMID:14718172
- YBR099C: null, homozygous diploid, competitive growth PMID:16738548
- YBR174C: null, homozygous diploid, competitive growth PMID:16738548
- YBR178W: null, heterozygous diploid, systematic mutation set PMID:14718172
- YBR220C: null, heterozygous diploid, systematic mutation set PMID:14718172
- YCK3: null, homozygous diploid, competitive growth PMID:16738548
- YCL001W-A: null, homozygous diploid, competitive growth PMID:16738548
- YCL007C: null, heterozygous diploid, systematic mutation set PMID:14718172; null, heterozygous diploid, systematic mutation set PMID:24360837
- YCR087C-A: null, homozygous diploid, competitive growth PMID:16738548
- YCR087W: null, homozygous diploid, competitive growth PMID:16738548
- YCR090C: null, heterozygous diploid, systematic mutation set PMID:14718172
- YDL034W: null, heterozygous diploid, systematic mutation set PMID:24360837
- YDL041W: null, homozygous diploid, competitive growth PMID:16738548; null, homozygous diploid, systematic mutation set PMID:24360837
- YDR061W: null, heterozygous diploid, systematic mutation set PMID:14718172
- YDR094W: null, heterozygous diploid, systematic mutation set PMID:14718172
- YDR203W: null, homozygous diploid, competitive growth PMID:16738548; null, homozygous diploid, systematic mutation set PMID:24360837
- YDR250C: null, heterozygous diploid, systematic mutation set PMID:14718172
- YDR278C: null, heterozygous diploid, systematic mutation set PMID:14718172
- YDR426C: null, heterozygous diploid, systematic mutation set PMID:14718172
- YDR455C: null, homozygous diploid, competitive growth PMID:16738548; null, homozygous diploid, systematic mutation set PMID:24360837
- YEL008W (uncharacterized protein): null, heterozygous diploid, systematic mutation set PMID:14718172
- YEL010W: null, heterozygous diploid, systematic mutation set PMID:14718172
- YEL067C: null, heterozygous diploid, systematic mutation set PMID:14718172
- YER034W: null, heterozygous diploid, systematic mutation set PMID:14718172
- YER079W: null, heterozygous diploid, systematic mutation set PMID:14718172
- YER084W: null, heterozygous diploid, systematic mutation set PMID:14718172
- YER188W: null, heterozygous diploid, systematic mutation set PMID:14718172
- YFL040W: null, heterozygous diploid, systematic mutation set PMID:14718172
- YFR054C: null, heterozygous diploid, systematic mutation set PMID:14718172
- YFT2: null, heterozygous diploid, systematic mutation set PMID:14718172
- YGL039W: null, heterozygous diploid, systematic mutation set PMID:14718172
- YGL260W: null, heterozygous diploid, systematic mutation set PMID:14718172
- YGR026W: null, heterozygous diploid, systematic mutation set PMID:14718172
- YGR079W: null, heterozygous diploid, systematic mutation set PMID:14718172
- YGR114C: null, heterozygous diploid, systematic mutation set PMID:14718172
- YGR122W: null, heterozygous diploid, systematic mutation set PMID:14718172
- YGR176W: null, heterozygous diploid, systematic mutation set PMID:14718172
- YGR228W: null, homozygous diploid, competitive growth PMID:16738548
- YGR259C: null, heterozygous diploid, systematic mutation set PMID:14718172
- YGR269W: null, heterozygous diploid, systematic mutation set PMID:14718172
- YHI9: null, heterozygous diploid, systematic mutation set PMID:14718172
- YHL026C: null, heterozygous diploid, systematic mutation set PMID:14718172
- YHR022C: null, heterozygous diploid, systematic mutation set PMID:14718172
- YHR112C: null, heterozygous diploid, systematic mutation set PMID:14718172
- YHR210C: null, heterozygous diploid, systematic mutation set PMID:14718172
- YIG1: null, heterozygous diploid, systematic mutation set PMID:14718172
- YIL012W: null, heterozygous diploid, systematic mutation set PMID:14718172
- YIL032C: null, heterozygous diploid, systematic mutation set PMID:14718172
- YIR042C: null, heterozygous diploid, systematic mutation set PMID:14718172
- YJL150W: null, heterozygous diploid, systematic mutation set PMID:14718172
- YJU3: null, heterozygous diploid, systematic mutation set PMID:14718172
- YKE4: null, heterozygous diploid, systematic mutation set PMID:14718172
- YKL031W: null, heterozygous diploid, systematic mutation set PMID:14718172
- YKL069W: null, heterozygous diploid, systematic mutation set PMID:14718172
- YKL107W: null, heterozygous diploid, systematic mutation set PMID:14718172
- YKL131W: null, heterozygous diploid, systematic mutation set PMID:14718172
- YKL136W: null, heterozygous diploid, systematic mutation set PMID:14718172; null, homozygous diploid, competitive growth PMID:16738548; null, homozygous diploid, systematic mutation set PMID:24360837
- YKL153W: null, heterozygous diploid, systematic mutation set PMID:14718172
- YKR005C (uncharacterized protein): null, heterozygous diploid, systematic mutation set PMID:14718172
- YKR012C: null, heterozygous diploid, systematic mutation set PMID:14718172
- YKR015C: null, heterozygous diploid, systematic mutation set PMID:14718172
- YKR047W: null, heterozygous diploid, systematic mutation set PMID:14718172
- YKR073C: null, heterozygous diploid, systematic mutation set PMID:14718172
- YKU70: null, heterozygous diploid, systematic mutation set PMID:14718172
- YLH47: null, heterozygous diploid, systematic mutation set PMID:14718172
- YLL056C: null, heterozygous diploid, systematic mutation set PMID:14718172
- YLR169W: null, homozygous diploid, competitive growth PMID:16738548
- YLR171W: null, homozygous diploid, competitive growth PMID:16738548
- YLR177W: null, heterozygous diploid, systematic mutation set PMID:14718172
- YLR202C: null, heterozygous diploid, systematic mutation set PMID:14718172
- YLR236C: null, heterozygous diploid, systematic mutation set PMID:14718172
- YLR255C: null, heterozygous diploid, systematic mutation set PMID:14718172
- YLR279W: null, heterozygous diploid, systematic mutation set PMID:14718172
- YLR287C: null, heterozygous diploid, systematic mutation set PMID:14718172
- YLR311C: null, heterozygous diploid, systematic mutation set PMID:14718172
- YLR317W: null, heterozygous diploid, systematic mutation set PMID:14718172
- YLR366W: null, heterozygous diploid, systematic mutation set PMID:14718172
- YLR374C: null, heterozygous diploid, systematic mutation set PMID:14718172
- YLR402W: null, heterozygous diploid, systematic mutation set PMID:14718172
- YML003W: null, heterozygous diploid, systematic mutation set PMID:14718172
- YML116W-A: null, homozygous diploid, competitive growth PMID:16738548
- YMR027W: null, heterozygous diploid, systematic mutation set PMID:14718172
- YMR153C-A: null, heterozygous diploid, systematic mutation set PMID:14718172
- YMR206W: null, heterozygous diploid, systematic mutation set PMID:14718172
- YMR253C: null, heterozygous diploid, systematic mutation set PMID:14718172
- YMR254C: null, heterozygous diploid, systematic mutation set PMID:14718172
- YMR306C-A: null, heterozygous diploid, systematic mutation set PMID:14718172
- YNK1: null, heterozygous diploid, systematic mutation set PMID:14718172
- YNL171C: null, heterozygous diploid, systematic mutation set PMID:14718172
- YNL198C: null, heterozygous diploid, systematic mutation set PMID:14718172
- YNL205C: null, heterozygous diploid, systematic mutation set PMID:14718172
- YNL226W: null, heterozygous diploid, systematic mutation set PMID:14718172
- YNL235C: null, heterozygous diploid, systematic mutation set PMID:14718172
- YNR005C: null, homozygous diploid, systematic mutation set PMID:24360837
- YOR055W: null, heterozygous diploid, systematic mutation set PMID:14718172
- YOR062C (uncharacterized protein): null, heterozygous diploid, systematic mutation set PMID:14718172
- YOR1: null, heterozygous diploid, systematic mutation set PMID:14718172
- YOR121C: null, heterozygous diploid, systematic mutation set PMID:14718172
- YOR131C: null, heterozygous diploid, systematic mutation set PMID:14718172
- YOR170W: null, heterozygous diploid, systematic mutation set PMID:14718172
- YOR199W: null, heterozygous diploid, systematic mutation set PMID:14718172
- YOR342C: null, heterozygous diploid, systematic mutation set PMID:14718172
- YOR385W: null, heterozygous diploid, systematic mutation set PMID:14718172
- YPK1: null, heterozygous diploid, systematic mutation set PMID:14718172; null, homozygous diploid, competitive growth PMID:16738548
- YPK9: null, heterozygous diploid, systematic mutation set PMID:14718172
- YPL071C: null, heterozygous diploid, systematic mutation set PMID:14718172
- YPL077C: null, heterozygous diploid, systematic mutation set PMID:14718172
- YPL113C: null, heterozygous diploid, systematic mutation set PMID:14718172
- YPL150W: null, heterozygous diploid, systematic mutation set PMID:14718172
- YPL182C: null, heterozygous diploid, systematic mutation set PMID:14718172
- YPL199C: null, heterozygous diploid, systematic mutation set PMID:14718172
- YPL216W: null, heterozygous diploid, systematic mutation set PMID:14718172
- YPL247C: null, heterozygous diploid, systematic mutation set PMID:14718172
- YPR050C: null, homozygous diploid, systematic mutation set PMID:24360837
- YPR142C: null, heterozygous diploid, systematic mutation set PMID:14718172
- YPR147C (bifunctional triacylglycerol lipase/ester hydrolase): null, heterozygous diploid, systematic mutation set PMID:14718172
- YPR170C: null, homozygous diploid, competitive growth PMID:16738548; null, homozygous diploid, systematic mutation set PMID:24360837
- YPT10 (Rab family GTPase YPT10): null, heterozygous diploid, systematic mutation set PMID:14718172
- YPT11 (Rab family GTPase YPT11): null, heterozygous diploid, systematic mutation set PMID:14718172
- YPT31: null, homozygous diploid, competitive growth PMID:16738548
- YPT6: null, homozygous diploid, competitive growth PMID:16738548
- YPT7: null, homozygous diploid, competitive growth PMID:16738548; null, homozygous diploid, systematic mutation set PMID:24360837
- YRB2: null, heterozygous diploid, systematic mutation set PMID:14718172
- YRR1: null, heterozygous diploid, systematic mutation set PMID:14718172
- YSH1: null, heterozygous diploid, systematic mutation set PMID:14718172
- YUR1: null, homozygous diploid, competitive growth PMID:16738548
- YVH1: null, heterozygous diploid, systematic mutation set PMID:14718172
- ZRT3: null, heterozygous diploid, systematic mutation set PMID:14718172
- ZUO1: null, heterozygous diploid, systematic mutation set PMID:14718172
